SIAVR(WBbt:0004983)
Caenorhabditis elegans, WormEnrichr library Anatomic Associations WormBase 2018

Set type: genes associated with an anatomical structure

Genes (29):
pdf-1, dop-2, cog-1, sup-9, ser-2, unc-7, rig-6, unc-47, goa-1, ace-3, ceh-17, unc-93, unc-17, dop-3, vab-8, ace-4, ser-6, lgc-58, cho-1, ceh-24, efn-2, unc-9, unc-103, syg-1, grk-2,
acr-15, sro-1, ser-3, lim-4
